# uremia

Organism: Rattus norvegicus
Source: Rat Genome Database disease ontology annotations
Evidence codes: IAGP association of genotype and phenotype; IDA direct assay; IEP expression pattern; ISO sequence orthology

A clinical syndrome associated with the retention of renal waste products or uremic toxins in the blood. It is usually the result of RENAL INSUFFICIENCY. Most uremic toxins are end products of protein or nitrogen CATABOLISM, such as UREA or CREATININE. Severe uremia can lead to multiple organ dysfunctions with a constellation of symptoms.

Genes annotated directly (32):
- Ager (advanced glycosylation end product-specific receptor): IEP PMID:16757496
- Agl (amylo-alpha-1,6-glucosidase and 4-alpha-glucanotransferase): IDA PMID:807434
- Alpl (alkaline phosphatase, biomineralization associated): IEP PMID:18288101
- Angpt2 (angiopoietin 2): IDA PMID:18751736; IEP PMID:18751736
- Anks6 (ankyrin repeat and sterile alpha motif domain containing 6): IAGP PMID:7933831
- Anks6<PKD>: IAGP PMID:7933831
- Bmp2 (bone morphogenetic protein 2): ISO from CTD PMID:19092814
- Comt (catechol-O-methyltransferase): ISO PMID:7437264
- Edn1 (endothelin 1): IEP PMID:11518857
- Epo (erythropoietin): ISO from CTD PMID:12675867
- Fgf23 (fibroblast growth factor 23): IEP PMID:19339809
- Flt1 (Fms related receptor tyrosine kinase 1): ISO from CTD PMID:19092814
- Hnrnpd (heterogeneous nuclear ribonucleoprotein D): treatment, IDA PMID:16291838
- Icam1 (intercellular adhesion molecule 1): ISO from CTD PMID:17347482
- Kdr (kinase insert domain receptor): ISO from CTD PMID:19092814
- Mgp (matrix Gla protein): ISO from CTD PMID:19092814
- Mstn (myostatin): IEP PMID:16871256
- Nos2 (nitric oxide synthase 2): IEP PMID:21957179
- Nos3 (nitric oxide synthase 3): ISO from CTD PMID:19092814
- Pth (parathyroid hormone): IEP PMID:22902873; ISO from CTD PMID:2051637
- Ptk2 (protein tyrosine kinase 2): IEP PMID:17514628
- Retn (resistin): ISO PMID:23058473
- Runx2 (RUNX family transcription factor 2): ISO from CTD PMID:19092814
- Sgk1 (serum/glucocorticoid regulated kinase 1): ISO from CTD PMID:18768591
- Sparc (secreted protein acidic and cysteine rich): ISO from CTD PMID:19092814
- Spp1 (secreted phosphoprotein 1): ISO from CTD PMID:19092814
- Tgfb1 (transforming growth factor, beta 1): ISO from CTD PMID:19092814
- Tgfbr1 (transforming growth factor, beta receptor 1): ISO from CTD PMID:19092814
- Th (tyrosine hydroxylase): IEP PMID:2875142
- Tnfrsf11b (TNF receptor superfamily member 11B): ISO from CTD PMID:19092814
- Vcam1 (vascular cell adhesion molecule 1): ISO from CTD PMID:17347482
- Vdr (vitamin D receptor): ISO from CTD PMID:19092814

Further genes annotated to more specific terms (51):
Adamts13, Alb, Baat, C1galt1c1, C2, C3, C3ar1, Ccl2, Ccl3, Cd36, Cd46, Cfb, Cfh, Cfhr1, Cfi, Col4a3, Col4a4, Col4a5, Cubn, Dgke, F2, Fos, Gata3, Gh1, Gp1ba,
Hp, Il1a, Il1b, Il1rl1, Il1rn, Il6, Lamb2, Lpin2, Mbl2, Mmachc, Myh9, Nphp4, Nqo1, Ocrl, Pla2g7, Pla2r1, Plat, Prf1, Ren, Slc35a2, Smarcal1, Thbd, Tmem67, Tnf, Tsen2,
Umod

Identifier: DOID:4676
Synonyms: uremia of renal origin; uremias
Parent terms: is a kidney failure
Child terms with annotated genes: hemolytic-uremic syndrome (46); Azotemia (6)
